Organism: Mus musculus
Source: Alliance of Genome Resources disease annotations
Evidence codes: IEA electronic annotation

Associated genes (1):
- Il10 (interleukin 10): marker via orthology, IEA based on IL10 (Hsa)

Disease: lip cancer
Identifier: DOID:8564
Synonyms: malignant neoplasm of commissure of lip; malignant neoplasm of external lip, not specified as upper or lower; malignant neoplasm of labial commissure of lip; malignant neoplasm of lip; malignant neoplasm of lip, external; malignant neoplasm of lip, inner aspect
Parent terms: is a oral cavity cancer; is a Lip Neoplasms
